# Celiac Disease

Organism: Homo sapiens
Source: DisGeNET, all sources
Class: Disease or Syndrome

Score 0.3 or more (47):
- MYO9B (myosin IXB)
- HLA-DQA1 (major histocompatibility complex, class II, DQ alpha 1)
- HLA-DQB1 (major histocompatibility complex, class II, DQ beta 1)
- BACH2 (BACH transcriptional regulator 2)
- THEMIS (thymocyte selection associated)
- CTLA4 (cytotoxic T-lymphocyte associated protein 4)
- ETS1 (ETS proto-oncogene 1, transcription factor)
- HLA-DPB1 (major histocompatibility complex, class II, DP beta 1)
- IFNG (interferon gamma)
- IL15 (interleukin 15)
- TGM2 (transglutaminase 2)
- ICOSLG (inducible T cell costimulator ligand)
- ZMIZ1 (zinc finger MIZ-type containing 1)
- IL21 (interleukin 21)
- CXCL10 (C-X-C motif chemokine ligand 10)
- MMP3 (matrix metallopeptidase 3)
- FCGR3A (Fc gamma receptor IIIa)
- MAGI2 (membrane associated guanylate kinase, WW and PDZ domain containing 2)
- UBD (ubiquitin like modifier D)
- APOB (apolipoprotein B)
- CD80 (CD80 molecule)
- TNFRSF9 (TNF receptor superfamily member 9)
- MMP12 (matrix metallopeptidase 12)
- CXCL11 (C-X-C motif chemokine ligand 11)
- TFF1 (trefoil factor 1)
- APOC3 (apolipoprotein C3)
- RUNX3 (RUNX family transcription factor 3)
- CD36 (CD36 molecule (CD36 blood group))
- CCR4 (C-C motif chemokine receptor 4)
- ACE (angiotensin I converting enzyme)
- IFI27 (interferon alpha inducible protein 27)
- LCN2 (lipocalin 2)
- LPL (lipoprotein lipase)
- CXCL9 (C-X-C motif chemokine ligand 9)
- PCK1 (phosphoenolpyruvate carboxykinase 1)
- S100A9 (S100 calcium binding protein A9)
- SOAT2 (sterol O-acyltransferase 2)
- TNFRSF14 (TNF receptor superfamily member 14)
- VNN1 (vanin 1)
- LRAT (lecithin retinol acyltransferase)
- SLC6A14 (solute carrier family 6 member 14)
- UPB1 (beta-ureidopropionase 1)
- UGT1A4 (UDP glucuronosyltransferase family 1 member A4)
- PIWIL2 (piwi like RNA-mediated gene silencing 2)
- ASAH2 (N-acylsphingosine amidohydrolase 2)
- GBP5 (guanylate binding protein 5)
- CAPN8 (calpain 8)

Score 0.1 to 0.3 (103):
IL2, CD28, IL12A, SH2B3, ICOS, TAGAP, HLA-DQA2, LPP, BLTP1, IL23R, CCR3, IL2RA, CIITA, ATG16L1, CD247, FUT2, SMAD3, PPP1R12B, IL18R1, FRMD4B, ZNF335, MMEL1, PUS10, ACACA, ADCY7,
ABCC6, ZFP36L1, RUNX1, DAG1, GPR35, HLA-DRB1, IL6, IL10, IL12RB1, IL17A, IRF4, IRF5, AFF3, MST1, NCF2, NFIA, PLEK, POU2AF1, PTEN, PTPN2, PTPRK, ATXN2, SPIB, STAT3, STAT4,
SUOX, TCF4, TNF, WNT3, GATD3, TMEM187, NRXN1, ELMO1, SMG7, TNFSF15, DLEU1, SRCAP, ATXN2L, FNBP1, PHLDB1, ADGRL2, CRB1, TNPO3, CNTNAP2, FOXP3, IGF2-AS, UBASH3A, INAVA, MYNN, ARHGAP31,
ERAP2, CARD9, ANKRD55, NKD1, ANKRD30A, RMI2, LRRK2, RBM45, YDJC, NKAIN2, HECTD4, LURAP1L, SLC9A4, LINC02649, C1orf141, REL-DT, CARINH, MROH3P, INS-IGF2, LINC02901, UQCRC2P1, NONOP2, MICA, LINC01934, LINC01250,
LINC00824, IL12A-AS1, LINC00993

Score below 0.1, mostly text-mined (377):
ACAD8, HP, PTPN22, AGA, CFTR, HLA-A, IL1B, CXCL8, IL18, PREP, TLR4, IL18RAP, CELIAC2, LINC01193, HFE, IL4, IL22, HT, CD14, TOR1A, FCGR2A, FLNB, HLA-C, ICAM1, IL1A,
INS, KIR3DL1, NOS2, STAT1, TRBV20OR9-2, TLR2, USO1, NXF1, SEC14L2, NLRP3, DEFB1, DMD, EGFR, GEM, GOT2, CXCR3, HLA-DRB4, HLA-G, HMGB1, HSPA1A, HSPA1B, IRF1, MBL2, MMP1, MYD88,
NFKB1, SLC11A2, NTS, PON1, RGS1, TAP2, TGFB1, TPO, VDR, BEST1, CCR9, KLRK1, IBD5, ISYNA1, TGM6, KLRC4-KLRK1, FAS, ATP12A, ATP4A, CCK, CD19, TNFRSF8, CD38, CD59, CNR2,
CRP, CTNNB1, DEFA5, HIF1A, HLA-DPA1, HLA-DRB3, IFNA1, IFNA13, IL5, IL12B, IL15RA, ISG20, KLRC2, MIF, MLH1, MTHFR, PAEP, REG1A, CX3CL1, SDC1, TFRC, TG, TJP1, TNFAIP3, TXN,
VEGFA, CDR3, CLDN2, DLG5, SCHIP1, TLR9, PARD3, TSLP, PARP1, ADRA1A, AHR, ALB, ALK, AMELX, AMH, ANPEP, ANXA11, APC, ATD, BAK1, BAX, BCKDHB, BCL2, BDNF, CFB,
CD1D, CD3E, CD3G, CD4, CD8A, CD86, CD34, CD44, CD48, CDKN2A, CDKN2D, CHI3L1, CLC, CCR1, CCR5, COX8A, CLDN3, CPOX, CR2, CSN2, CCN2, CTSB, CX3CR1, DMRT1, DNAH8,
DPP4, EGF, ELAVL2, ELN, ERBB2, ETFA, F2, F9, FAAH, FCGRT, MTOR, FUT4, GABBR1, GAD1, GAD2, GATA3, GCG, GH1, GLB1, GLI1, GLI2, GLP1R, GLS, GNAO1, GRINA,
GTF2A1, GZMB, HLA-B, HLA-DMB, HLA-DOA, HLA-DQB2, HNRNPD, HSPA2, HSPD1, IDDM3, IGF1, IGFALS, IGHA1, IL2RB, IL5RA, IL6R, IL9, IL12RB2, IL13, INSR, IRAK1, IRF2, KCNJ11, KIR2DS1, KIR3DL2,
L1CAM, LCT, LGALS1, LMO1, LMO2, LSAMP, LTA, LTBR, LYZ, SMAD2, SMAD7, MCL1, MEFV, MGMT, MICB, MLN, MME, MSH2, MSH5, MUC1, NCAM1, NDUFA2, NFKBIB, NHS, NOS1,
NT5E, TNFRSF11B, PBX3, PDGFB, SERPINF1, ABCB1, SERPINA1, PI3, SERPINE2, PIK3CA, PIK3CB, PIK3CD, PIK3CG, PLA2G4A, PML, PON2, PON3, PPP6C, PRKCD, PRKCQ, PRL, PSMB6, PTH, PTPRC, RAC2,
RAG1, SNORA73A, S100B, CCL2, CCL5, SELE, SELL, SGK1, SLC6A4, SLC22A4, SOD1, SOX9, SPINK1, STAT6, TAP1, TBX1, TCN2, TRD, TFF3, TGFA, TGFB3, TGM1, TIA1, TIMP1, TLR3,
CLDN5, TNFRSF1A, TPMT, TSHR, UBE2L3, VIP, YY1, ZFP36, SCG2, MADD, TNFSF13, HSPB3, COX5A, NCR1, ABCB6, OPTN, PRSS16, SEMA3A, CLEC10A, KAT5, CD226, GNA13, TNFSF13B, BTNL3, LILRA3,
DUSP10, NLRP1, TBC1D9, CLEC16A, ISCU, CADM1, CLDN15, QPCT, CHMP2B, ULK3, GBGT1, LAMP3, B3GAT1, SPINK4, HPGDS, IGHV5-51, DLL1, TRDJ1, TRDD3, TRDC, TRAV26-1, CD209, IBD6, TBC1D7, TLR7,
NELFCD, IL23A, GINS2, ACSL5, GHRL, TOLLIP, PGPEP1, ODR4, SLC30A10, IFT122, DEFB103B, PNPLA2, KIR2DL5A, ZFAT, C6orf47, IFIH1, FTO, VTCN1, EHMT1, BTNL8, CCDC33, TRABD, PNPLA3, NCALD, ATAD1,
IL33, MTG1, IL17RE, ADAD1, SLCO6A1, TRIM69, TICAM1, NKX2-3, CST13P, TMPRSS6, OLIG3, SLC30A8, NAPEPLD, OR10A4, STPG4, IRGM, GSTK1, MIR155, DEFB103A, HCG14, KIR2DL5B, CCR2, ZGLP1, AD12, LINC01672,
OCLN, H3P13

UMLS: C0007570
